Organism: Homo sapiens
Source: Harmonizome dataset Rummagene Transcription Factor Associations 2026
Set type: transcription factor
Association: gene-transcription factor associations from automated text-mining of biomedical literature
Measurement: association by text-mining

Genes (53):
ETV4, ETV5, ETV6, ETV7, EVA1A, EVA1B, EVA1C, EVC, EVC2, EVI2A, EVI2B, EVI5, EVI5L, EVL, EVPL, EVPLL, EVX1, EVX2, EWSR1, EXD1, EXD2, EXD3, EXO1, EXO5, EXOC1,
EXOC2, EXOC3, EXOC3L1, EXOC3L2, EXOC3L4, EXOC4, EXOC5, EXOC6, EXOC6B, EXOC7, EXOC8, EXOG, EXOSC1, EXOSC10, EXOSC2, EXOSC3, EXOSC4, EXOSC5, EXOSC6, EXOSC7, EXOSC8, EXOSC9, EXPH5, EXT1, EXT2,
EXTL1, EXTL2, EXTL3

Set: PMC11328671-jitc-12-4-s003.pdf-101-ETV3L_ETV3L
Study: PMC11328671
